ZNF140 (zinc finger protein 140)
Homo sapiens, ChEA3 tissue library, all tissues

Content: genes co-expressed with the factor in samples of this tissue

Co-expressed genes (300):
TPTE2P3, RP11-385D13.1, PCDHGA7, TBC1D32, RP11-345I18.4, RP11-175E9.2, AC005779.2, ALG11, RP1-106C24.1, ZNF567, MTFR2, KCNMB2, ATG2B, CACUL1, PAPOLG, RIOX2, SEC31A, ANKEF1, CNIH1, CDS2, POU2AF2, AL365202.1, RP11-536L3.4, ZNF418, NFX1,
POGLUT1, MCM9, CTD-2525I3.8, FASTKD3, RP3-509L4.3, RAB11A, TYW5, RAB21, AK3P3, PRELID3B, DYNLT2, UBE2W, ZNF969P, ZNF143, CTD-3233P19.8, USP9Y, GCNA, OPN5, CTD-2311M21.2, C6orf62, ZNF562, MOB1B, RBM17P2, AGK, RP11-684B2.3,
RP11-460G11.2, BMS1P9, GTF2F2P1, RP11-606M12.1, RP4-738P11.4, ZNF790, RP11-747H7.1, RPL7AP28, VWC2, OXT, ASS1P5, AF186192.5, NPHS1, CFL1P1, PDXDC2P, MMP20, VWA5A, CICP19, GCNT2P1, ZNF627, RIN2, MEI1, OFD1P17, PIKFYVE, AC007326.1,
CDC42EP3P1, RP11-1148O4.1, TMEM67, CEP78, H3-3B, RP11-420J11.1, TMPRSS7, MAN1A2P1, CTD-2054N24.1, IL5RA, KB-226F1.4, PPIP5K2, TRAPPC2B, ZNF708, HLA-L, MARK2P8, PPP1R8P1, ZNF34, RO60, CCDC144A, DUXAP1, TUBB8P1, AWAT1, ZSCAN30, NUDT6,
NR2C1, AC073135.8, CICP6, EPPIN, SPATA6L, ZNF700, DCUN1D1, CNGA1, ARMCX5, SDCBPP2, SLC24A1, SCAPER, FBXO47, NIM1K, MTCO1P14, ATP6V1G1P7, RP11-298A10.1, MED6, RP1-102G20.4, AP005901.1, MBD4, RCBTB1, RLN2, CTD-2012B7.1, COPS8,
PFN1P11, GPHRB, RP11-641C17.4, PATE4, PGAP1, ZNF280C, CKBP1, COX4I1P1, TPTE2P2, ZNF891, TMCC3, RP11-351O1.4, CFAP263, LGI1, DOCK11P1, GABRA6, RP11-196I18.3, SRP9, DCAF17, RP11-496H1.1, MED28, BMS1P11, RP11-434I12.5, CLDN12, NPRL2,
C8orf44-SGK3, SLC26A5, BP-21264C1.1, TEX9, AC005086.1, KCNV1, PJA2, PTEN, PSPHP1, SGCD, RP11-529A4.4, RSPRY1, GCNT1, SHTN1, ZNF83, AC005758.1, RP4-635E18.9, TBCCD1, RP11-487I5.4, DDX5, LYRM7, RPS15AP36, CNTN4, RP11-141C7.2, ZNF33B,
GNAI1, SLIRP-OT1, RP11-10L12.2, SETMAR, IQCF3, UBE2N, RP11-211A18.2, MAP9, PIWIL2, ALG10B, DYNAP, RAP2C, ZNF286A, RP11-147I3.1, OTUD6A, RP11-613G13.1, BBS4, CD300LD, ERCC6L2, RPL7L1P10, ARF4, TPH2, TRIM5, ARL1, ANAPC4,
AKR1B15, ASPA, VAX1, ZC3H12B, OR11A1, ZNF470, SPAG7, CMTR2, TAF7, ZBTB41, RP11-646I6.3, PALS2, SPHK2, PSMC6, GLUD1P2, TARS3, ZNF234, CEP57L1, DOP1A, CNBD2, TIGD1, CBY1, SPACA3, FGF13, CCDC169,
BET1, BMS1P16, SLC25A16, XPNPEP3, CXADR, RP11-16E18.1, DFFA, LINC00680, TMC2, RP11-479F13.1, PAFAH1B2, WDR75, PURA, BTF3L4, RRN3P1, CEP95, ALPK1, ZNF780A, NOPCHAP1, EPS15P1, RP11-206P5.2, CTD-2353N24.1, WTAP, JMY, STARD3NL,
PPP6C, SAR1A, RNLS, PNRC2, ATP5F1B, EFCAB3, GAN, RP11-453N18.1, ACTR3C, MRRF, TBK1, ZNF514, RP11-478H16.1, RP11-526A4.1, AP002962.1, RANBP17, STRAP, BMS1P17, TTC34, CD163L1, EEF1DP3, SRSF3, ANKRD10, AL023806.1, ZNF222,
LSM12, MTAP, ZNF674, BMS1P1, SSX13P, VEZT, RP11-203I2.2, ZNF195, ZNF662, GSTO2, ZNF233, PTBP2, RARS2, XRCC2, GTF2IRD2B, NPM1P35, PRMT2, AP006285.1, AP006285.2, RP11-749H20.3, STK33, DET1, FNDC3B, NPAP1, HMGN4
